retinitis pigmentosa 2
Homo sapiens, Rat Genome Database disease ontology annotations

A retinitis pigmentosa that has material basis in mutation in the RP2 gene on chromosome Xp11.3.

Identifier: DOID:0110415
Synonyms: RP2; RP2-RELATED CONDITION; RP2-RELATED DISORDERS
Parent terms: is a X-linked monogenic disease; is a retinitis pigmentosa
Evidence codes: EXP inferred from experiment; IAGP association of genotype and phenotype; ISS sequence or structural similarity

Genes annotated directly (2):
- RP2 (RP2 activator of ARL3 GTPase): EXP from CTD; IAGP from ClinVar; IAGP from OMIM; 9 more
- ARL3 (ARF like GTPase 3): ISS from MouseDO
